Conus bandanus: curated Gene Ontology annotations
Source: UniProt-GOA
Evidence codes: EXP inferred from experiment

extracellular region (cellular component, GO:0005576)
- P0CE73 (Alpha-conotoxin BnIA): located in, EXP PMID:25449095
- P0DQQ7 (Conotoxin Bn5a): located in, EXP PMID:32425993
